microRNA set: Coronary Artery Disease
Species: Rattus norvegicus
Database: miEAA, miRWalk Diseases mature

microRNAs (1):
rno-miR-1-3p
